# sulfuric ester hydrolase activity

Organism: Homo sapiens
Source: Harmonizome dataset GO Molecular Function Annotations 2023
Set type: molecular function
Association: gene-molecular function associations from curated gene annotations
Measurement: association by literature curation

Catalysis of the reaction: RSO-R' + H2O = RSOOH + R'H. This reaction is the hydrolysis of any sulfuric ester bond, any ester formed from sulfuric acid, O=SO(OH)2. (Gene Ontology, GO_0008484)

Genes (16):
ARSI, IDS, ARSD, ARSL, ARSG, GNS, ARSJ, ARSA, ARSB, GALNS, STS, ARSF, SULF2, ARSK, ARSH, SULF1

Link: http://amigo.geneontology.org/amigo/term/GO:0008484
